Compound: triazolam
Species: Homo sapiens
Database: DSigDB
Evidence: ChEMBL activity

Targets (8):
- BAZ2B (bromodomain adjacent to zinc finger domain 2B)
- BRD2 (bromodomain containing 2)
- KAT2B (lysine acetyltransferase 2B)
- BRDT (bromodomain testis associated)
- BRD3 (bromodomain containing 3)
- PBRM1 (polybromo 1)
- BRD4 (bromodomain containing 4)
- CREBBP (CREB binding lysine acetyltransferase)
